# PMC7360734-41467 2020 17206 MOESM9 ESM.xlsx-OCI-AML3-Unnamed 0 RUNX2

Organism: Homo sapiens
Source: Enrichr library Rummagene transcription factors
Set type: gene sets mined from supplementary tables of open-access papers
Resource: https://rummagene.com/

Genes (91):
ABTB2, ADGRG5, AKT3, ALDH16A1, AMOTL1, ANKLE1, ANXA2R, APOC1, APOC2, AQP3, ARMC5, ART3, ASRGL1, BEX3, BIK, BMPR1A, CCNA1, CDKN2C, CEP162, CFAP263, CORO2A, CSPG4, CXXC5, CYSLTR1, DPP4,
DZIP1, E2F7, ECM1, ELOVL6, EPAS1, EPB41L2, FAAH, GAS6, GASK1B, GNAI1, GPR183, GPR85, HGF, HMX2, HMX3, HOXA7, HSH2D, ITGB7, ITPR3, JUND, KDM5D, LGALS9, LGALS9B, LGALS9C, LIN7A,
LPL, MAP3K21, MARCKS, MBOAT2, MLC1, MPO, NECTIN2, NEGR1, PDK4, PERP, PFKM, PLAU, PLD4, PLTP, PROSER1, PRRG4, PRSS57, PTGER3, S1PR4, SDC3, SERPINB9, SESTD1, SHOX2, SLAIN1, SLC1A3,
SLC29A2, SLC4A11, SLFN11, SLFN13, SMAD5, SPIRE1, ST14, SULT1B1, TEAD1, THBS1, TRIM36, TRPM4, TSPOAP1, TUBA4A, TUBB4A, ZNF880

Study: PMC7360734
